Gene list: Intrauterine growth restriction-congenital multiple cafe-au-lait macules-increased sister chromatid exchange syndrome ORPHA:508512
Species: Homo sapiens
Database: Enrichr library Orphanet Augmented 2021
Set type: genes associated with a disease
Resource: http://www.orphadata.org/

Genes (102):
PLK4, TROAP, SPAG5, MYBL2, DEPDC1B, ORC1, DTL, NCAPG2, ERCC6L, KIF2C, CDC6, NCAPD2, EME1, MCM3, CDCA8, CDC25C, CDC20, TACC3, PKMYT1, GINS4, TOP3A, MCM10, EXO1, NCAPH, KIF18B,
RECQL4, ZWINT, FANCA, GINS2, POC1A, FANCG, TK1, RMI2, CDC25A, GINS1, RNASEH2A, RFC3, TCF19, CCNA2, TTK, HJURP, NCAPG, RRM2, CENPO, ESPL1, OIP5, SGO1, MCM2, CCNB1, CDCA4,
TPX2, CCNF, KIF22, FOXM1, FBXO5, RACGAP1, BIRC5, CCNB2, BUB1, TIMELESS, CENPH, AURKB, MCM5, E2F1, KIF11, TEDC2, MCM6, MCM7, CDC45, CENPA, AURKA, RAD51, LMNB1, TICRR, UHRF1,
RAD54L, FEN1, POLD1, CHAF1A, FANCI, HASPIN, ASF1B, PCNA, MTFR2, NUF2, ARHGAP11A, TRAIP, CDT1, RFWD3, KIFC1, GTSE1, UBE2C, NUSAP1, RFC4, MELK, PLK1, BUB1B, HROB, DDIAS, POLA2,
CDCA5, CCNE1
